# V(D)J recombination

Organism: Bos taurus
Source: Gene Ontology annotations
Aspect: biological process
Evidence codes: IBA biological aspect of ancestor; IDA direct assay; IEA electronic annotation

The process in which immune receptor V, D, and J, or V and J gene segments, depending on the specific receptor, are recombined within a single locus utilizing the conserved heptamer and nonomer recombination signal sequences (RSS).

Genes annotated directly (7):
- DCAF1 (DDB1 and CUL4 associated factor 1): involved in, IEA
- E1BMK2: involved in, IEA
- HMGB1 (high mobility group box 1): involved in, IDA PMID:18380906; IEA
- HMGB2 (high mobility group box 2): involved in, IDA PMID:9166431; IEA
- LIG4 (DNA ligase 4): involved in, IEA
- RAG1 (recombination activating 1): involved in, IEA; IBA
- RAG2 (recombination activating 2): involved in, IBA; IEA

Further genes annotated to more specific terms (6):
CYREN, PRKDC, SMC2, SMC4, TCF3, YY1

Identifier: GO:0033151
Synonyms: V(D)J joining; V-D-J joining; V-D-J recombination; V-J joining; V-J recombination
Parent terms: is a somatic diversification of immune receptors via germline recombination within a single locus
Child terms with annotated genes: immunoglobulin V(D)J recombination (7)
